# MP_ABNORMAL_ACROPLAXOME_MORPHOLOGY

Organism: Mus musculus
Source: MSigDB 2026.2.Mm, Mammalian Phenotype Ontology

any structural anomaly of the F-actin-keratin cytoskeletal plate limited by a desmosome-like marginal ring that anchors the developing acrosome to the nuclear envelope and is thought to play a pivotal role in acrosome biogenesis and spermatid head shaping

Members (10):
Ccdc178, Hipk4, Ccdc181, Agfg1, Ccdc28a, Fads2, Spata46, Vps13b, Ssh2, Ccdc157

Exact source: MP:0030980
